complex cortical dysplasia with other brain malformations 10
Rattus norvegicus, Rat Genome Database disease ontology annotations

A complex cortical dysplasia with other brain malformations characterized by severely impaired global development associated with abnormalities on brain imaging, including lissencephaly, cortical dysplasia, subcortical heterotopia, and paucity of white matter that has material basis in homozygous or compound heterozygous mutation in the APC2 gene on chromosome 19p13.

Identifier: DOID:0061143
Synonyms: CDCBM10
Parent terms: is a autosomal recessive disease; is a complex cortical dysplasia with other brain malformations
Evidence codes: ISO sequence orthology

Genes annotated directly (1):
- Apc2 (APC regulator of WNT signaling pathway 2): ISO from OMIM; ISO from ClinVar PMID:25189415
